# protein-disulfide reductase (glutathione) activity

Organism: Escherichia coli K-12
Source: Gene Ontology annotations
Aspect: molecular function
Evidence codes: IDA direct assay

Catalysis of the reaction: 2 glutathione + protein-disulfide = glutathione disulfide+ protein-dithiol.

Genes annotated directly (1):
- grxA (reduced glutaredoxin 1): enables, IDA PMID:10075658; IDA PMID:17305371

Identifier: GO:0019153
Synonyms: protein-disulphide reductase (glutathione) activity
Parent terms: is a protein-disulfide reductase activity; is a oxidoreductase activity, acting on a sulfur group of donors, disulfide as acceptor
